# response to luteinizing hormone

Organism: Homo sapiens
Source: miEAA, miRPathDB GO Biological process mature

microRNAs (1):
hsa-miR-27b-3p
